Organism: Gallus gallus
Source: Gene Ontology annotations
Aspect: molecular function
Evidence codes: IBA biological aspect of ancestor; IEA electronic annotation; ISS sequence or structural similarity

Genes annotated directly (2):
- JMJD6 (arginine demethylase and lysine hydroxylase): enables, IEA; ISS
- TSN (translin): enables, IEA; ISS

Genes annotated directly: enables, IEA (14):
- LSM14A (LSM14A, mRNA processing body assembly factor)
- CBX8 (chromobox 8)
- HNRNPU (heterogeneous nuclear ribonucleoprotein U)
- A1CF (APOBEC1 complementation factor)
- TSNAX (translin associated factor X)
- SNRPC (small nuclear ribonucleoprotein polypeptide C)
- PIWIL1 (piwi like RNA-mediated gene silencing 1)
- AQR (aquarius intron-binding spliceosomal factor)
- DLX2 (distal-less homeobox 2)
- DDX11 (DEAD/H-box helicase 11)
- LONP1 (lon peptidase 1, mitochondrial)
- IGHMBP2 (immunoglobulin mu binding protein 2)
- MSI1 (musashi RNA binding protein 1)
- DDX60 (DExD/H-box helicase 60)

Genes annotated directly: enables, IBA; IEA (9):
AGO1 AGO2 AGO3 AGO4 DHX58 ENDOV IFIH1 LACTB2 STRBP

Genes annotated directly: enables, IBA (8):
CNBP, EXOSC10, LOC101748694, LOC420992, LOC427010, RBM11, RBM7, ZFR2

Further genes annotated to more specific terms (23):
ATXN1 DDX1 DIS3L2 ELAVL4 FMR1 FXR1 KHDRBS1 MCRS1 PABPC1 PABPC1L PABPC4 PABPN1L PAN3 PATL1 PNPT1 PPIE PUS1 RBMS1 RBMS2 RBMS3 SRA1 SSB ZC3H14

GO term: single-stranded RNA binding
Binding to single-stranded RNA.
Identifier: GO:0003727
Synonyms: ssRNA binding
Parent terms: is a RNA binding
Child terms with annotated genes: steroid receptor RNA activator RNA binding (2); poly-pyrimidine tract binding (13); RNA strand annealing activity (2); poly-purine tract binding (19)
